craniofacial microsomia 1
Homo sapiens, GenCC gene-disease validity submissions

Identifier: MONDO:0958175

Genes (1):
- SF3B2 (splicing factor 3b subunit 2): strong (autosomal dominant, PanelApp Australia) PMID:34344887
